Kinase: VRK1 (VRK serine/threonine kinase 1)
Organism: Homo sapiens
Source: KEA3, PTMsigDB library
Content: substrates from PTMsigDB

Substrates (9):
COIL NR1I2 H3C1 ATF2 H2AC13 JUN TP53 VRK1 BANF1
